# GO0006661 phosphatidylinositol biosynthetic process

Organism: Mus musculus
Source: miEAA, miRWalk GO mature

microRNAs (9):
- mmu-miR-541-5p
- mmu-miR-181a-5p
- mmu-miR-124-3p
- mmu-miR-17-5p
- mmu-miR-15a-5p
- mmu-miR-19b-3p
- mmu-miR-9-5p
- mmu-miR-301b-3p
- mmu-miR-340-5p
